Kinase: BMX (BMX non-receptor tyrosine kinase)
Species: Homo sapiens
Database: PTMsigDB
Category: kinase substrate sites from in vitro kinase-to-phosphosite screens

Substrates and sites (94):
- ACBD3 (acyl-CoA binding domain containing 3): Y492
- ACP1 (acid phosphatase 1): Y143
- ACTN1 (actinin alpha 1): Y511
- ADA (adenosine deaminase): Y249
- AP1AR (adaptor related protein complex 1 associated regulatory protein): Y110
- ATG2B (autophagy related 2B): Y2012
- ATP2B1 (ATPase plasma membrane Ca2+ transporting 1): Y1093
- ATXN2L (ataxin 2 like): Y264
- BAIAP2L1 (BAR/IMD domain containing adaptor protein 2 like 1): Y380
- BMX (BMX non-receptor tyrosine kinase): Y78
- CALU (calumenin): Y275
- CCT4 (chaperonin containing TCP1 subunit 4): Y449
- CCT5 (chaperonin containing TCP1 subunit 5): Y274
- CDK13 (cyclin dependent kinase 13): Y399
- CDK6 (cyclin dependent kinase 6): Y24
- CFAP97 (cilia and flagella associated protein 97): Y292
- CKAP4 (cytoskeleton associated protein 4): Y322
- CLINT1 (clathrin interactor 1): Y159
- CMBL (carboxymethylenebutenolidase homolog): Y165
- CSTF1 (cleavage stimulation factor subunit 1): Y67
- CTNND1 (catenin delta 1): Y257
- CTPS1 (CTP synthase 1): Y567
- CTSB (cathepsin B): Y244
- DDX3X (DEAD-box helicase 3 X-linked): Y69
- DSG2 (desmoglein 2): Y968
- E9PLY5: Y23
- EDC3 (enhancer of mRNA decapping 3): Y225
- EEF1A2 (eukaryotic translation elongation factor 1 alpha 2): Y29
- EEF2 (eukaryotic translation elongation factor 2): Y671
- EHBP1 (EH domain binding protein 1): Y550
- EIF4A3 (eukaryotic translation initiation factor 4A3): Y155
- EMD (emerin): Y161; Y167; Y95
- EPB41L2 (erythrocyte membrane protein band 4.1 like 2): Y623
- FLNA (filamin A): Y1519; Y373
- FLNB (filamin B): Y2322; Y146
- GSK3A (glycogen synthase kinase 3 alpha): Y279
- GSTP1 (glutathione S-transferase pi 1): Y64
- H2BC13 (H2B clustered histone 13): Y38
- H2BC21 (H2B clustered histone 21): Y38
- HNRNPA2B1 (heterogeneous nuclear ribonucleoprotein A2/B1): Y247
- HNRNPUL1 (heterogeneous nuclear ribonucleoprotein U like 1): Y68
- HNRNPUL2 (heterogeneous nuclear ribonucleoprotein U like 2): Y215
- HSP90AB1 (heat shock protein 90 alpha family class B member 1): Y484; Y485
- INPPL1 (inositol polyphosphate phosphatase like 1): Y190
- LDHB (lactate dehydrogenase B): Y240
- LMNA (lamin A/C): Y45; Y211
- LSR (lipolysis stimulated lipoprotein receptor): Y379
- MCM5 (minichromosome maintenance complex component 5): Y248; Y11
- MCRIP1 (MAPK regulated corepressor interacting protein 1): Y41
- MRPL40 (mitochondrial ribosomal protein L40): Y199
- MSH2 (mutS homolog 2): Y172
- NELFE (negative elongation factor complex member E): Y367
- NSFL1C (NSFL1 cofactor): Y95
- PABPC1 (poly(A) binding protein cytoplasmic 1): Y291; Y297
- PABPC4 (poly(A) binding protein cytoplasmic 4): Y382; Y297
- PALLD (palladin, cytoskeletal associated protein): Y1348
- PARVA (parvin alpha): Y124
- PCYOX1 (prenylcysteine oxidase 1): Y421
- PDIA6 (protein disulfide isomerase family A member 6): Y249
- PDLIM1 (PDZ and LIM domain 1): Y306
- PGAM1 (phosphoglycerate mutase 1): Y92
- PGK1 (phosphoglycerate kinase 1): Y48
- PLEC (plectin): Y3225
- PNP (purine nucleoside phosphorylase): Y249
- PPP1R11 (protein phosphatase 1 regulatory inhibitor subunit 11): Y64
- PSMA2 (proteasome 20S subunit alpha 2): Y57
- PSMB5 (proteasome 20S subunit beta 5): Y133; Y117
- PSMD9 (proteasome 26S subunit, non-ATPase 9): Y41
- PTPN12 (protein tyrosine phosphatase non-receptor type 12): Y301
- Q9UN81: Y52
- RAB1B (RAB1B, member RAS oncogene family): Y5
- RABL6 (RAB, member RAS oncogene family like 6): Y726
- RBCK1 (RANBP2-type and C3HC4-type zinc finger containing 1): Y220
- RBM17 (RNA binding motif protein 17): Y214
- RBM4 (RNA binding motif protein 4): Y345
- RCC2 (regulator of chromosome condensation 2): Y276; Y283
- ROCK2 (Rho associated coiled-coil containing protein kinase 2): Y722
- RPL23A (ribosomal protein L23a): Y74
- RPL7 (ribosomal protein L7): Y82
- RPS16 (ribosomal protein S16): Y82
- RRM1 (ribonucleotide reductase catalytic subunit M1): Y232
- SERBP1 (SERPINE1 mRNA binding protein 1): Y207
- SF3A3 (splicing factor 3a subunit 3): Y479
- SLC1A5 (solute carrier family 1 member 5): Y296
- SMG9 (SMG9 nonsense mediated mRNA decay factor): Y147
- SNRNP70 (small nuclear ribonucleoprotein U1 subunit 70): Y126
- SRRM2 (serine/arginine repetitive matrix 2): Y2693
- STIP1 (stress induced phosphoprotein 1): Y95
- SUGT1 (SGT1 assembly cochaperone of MIS12 kinetochore complex): Y245
- TAGLN2 (transgelin 2): Y8
- TJAP1 (tight junction associated protein 1): Y277
- TJP1 (tight junction protein 1): Y986; Y669; Y1115
- TXNRD1 (thioredoxin reductase 1): Y277
- YTHDF2 (YTH N6-methyladenosine RNA binding protein F2): Y37
